Gene set: GOBP_RNA_3_END_PROCESSING
Species: Mus musculus
Database: MSigDB 2026.2.Mm, GO biological process
Description: RNA 3'-end processing
Exact source: GO:0031123

Members (106):
Ahcyl1, Angel1, Angel2, Ankzf1, Ccnb1, Cdc73, Cdk9, Clp1, Cpeb1, Cpsf1, Cpsf2, Cpsf3, Cpsf4, Cpsf4l, Cpsf6, Cpsf7, Cstf1, Cstf2, Cstf2t, Cstf3, Dhx36, Dkc1, Elac1, Elac2, Eri1,
Eri2, Eri3, Exosc1, Exosc10, Exosc2, Exosc3, Exosc4, Exosc5, Exosc6, Exosc7, Exosc8, Exosc9, Fbl, Fbll1, Fip1l1, Gm14010, Hsd17b10, Ints1, Ints11, Ints12, Ints14, Ints2, Ints4, Ints5, Ints6,
Ints6l, Ints7, Ints8, Ints9, Larp7, Leo1, Lin28a, Lin28b, Lsm10, Lsm11, Marveld3, Mblac1, Mtpap, Ncbp1, Ncbp2, Nemf, Nudt21, Pabpc2, Pabpn1, Paf1, Papola, Papolb, Papolg, Parn, Pcf11,
Pnldc1, Pnpt1, Ptcd1, Rbfox2, Rexo1, Rexo5, Rprd1a, Rprd1b, Rprd2, Rps21, Slbp, Ssb, Ssu72, Supv3l1, Sympk, Tent2, Tent4a, Tent4b, Toe1, Trmt10c, Trnt1, Tut1, Tut4, Tut7, Usb1,
Wdr33, Ythdc1, Zc3h3, Zcchc8, Zfp36l1, Zfp473
